# ZNF471 (zinc finger protein 471)

Organism: Homo sapiens
Source: ChEA3 tissue library, innate immunity
Content: genes co-expressed with the factor in samples of this tissue

Co-expressed genes (300):
FGF13, EFHC1, ZSCAN30, KPNA5, ATP10B, INTU, FBXL2, UNC80, ODF2L, MBD5, TRMT9B, PCDHA4, ORC4, CCDC180, FAM227A, TMEM182, FSIP2, CSMD3, ASTN2, CCDC90B, STK33, CFAP54, ZNF37BP, TMEM45A, LCLAT1,
RPGRIP1L, TBC1D32, CCDC30, TNRC6B, SVOP, ZDHHC15, RUFY2, OPHN1, SCAI, FTO, RIC3, PLEKHH2, GPR137C, ZNF347, CSPG4P12, MCF2L2, ZNF519, ACVR2B, DNAL1, MIPOL1, RNFT2, RYR3, RAPGEF4, NME7, ASB3,
ZNF793, NOPCHAP1, RILPL1, SLC29A4, SPIRE2, LLNLF-187D8.1, PLCE1, RIMS2, C12orf76, SULT1B1, DISP2, CDKL5, ZNF568, PLEKHA6, TBC1D8B, DNASE1, GPALPP1, C3orf70, PROX1, TLCD2, CCDC169, CSMD1, ZBTB8A, RBMS3, EFNA5,
MIGA1, FAM228B, NCAM1, FRK, GJC1, CSTPP1, WDPCP, TMEM67, ZNF8, RP11-111M22.2, ADAM32, GHR, TMEM212, BMPR1B, ZNF445, RPAP2, ARHGAP28, HUNK, MSI1, UGGT2, RASEF, XKR4, ABCC9, CCDC122, TACC2,
ZNF891, ZNF667, DPPA4, TTC19, ZNF397, CACNA1A, ZBTB8B, LRIG2, LSAMP, GABBR2, GRM2, VLDLR, KCNJ6, BRWD1, CFAP69, NEDD4, CDH8, INPP5F, DNMT3A, CHST6, IFT22, WTIP, SLC35A3, EML6, CYB5R5,
USP49, PRDM5, FBXO15, AP002962.1, MANSC1, ZNF605, MGAT4C, ANKRD36BP2, PAAF1, HECW1, SYT5, CRB1, MORN3, PTPN14, CYP46A1, RP11-124L9.2, FAM241A, ARHGEF12, CDH7, HTN1, AGO3, IGSF9, SYT14, TTLL5, FANK1,
TSHZ2, C8orf34, SLC7A14, KCNV1, ZNF677, ZNF264, DMD, GOLM2, FGF12, ZNF529, LINC02210, TEX9, EFCAB6, ZNF470, NRN1, GYG2P1, TOGARAM2, ARHGEF10, RP11-307A17.2, ZNF493, SEZ6, PIAS2, GLIPR1L2, C1QTNF6, GSTO2,
FAR2P2, KCNE4, DNAJC18, REXO1L1P, LRRTM4, CNKSR2, ZC3H8, TCEANC2, PTPN3, CA14, NAV3, CELF4, KLRD1, CAPS2, CPT1C, AMN1, OSBPL6, MTRFR, GPR173, ESRRG, CYP3A5, STARD9, MMS22L, LIX1, AS3MT,
C17orf75, GTF2IRD2B, ACTR3B, SMAD9, BLOC1S6, SSBP2, ADAMTSL3, PPIL6, GARNL3, POTEC, ZNF462, RP11-749H20.3, TTPAL, PGM5P2, GPLD1, ZNF527, LHX9, TMEM68, GABRG3, SRRM4, YIPF4, SLC9A4, NEGR1, CA5B, NOS1,
UNC13C, SAMD5, ZNF320, MAST4, RNF152, WDR31, TLCD5, PTCHD1, ZNF395, TRAPPC3L, SPTLC3, ZNF483, PTGR2, SPINK9, USP33, EPB41L4A, ZNF714, LRRC74BNL, GNRHR2, SLC71A3P, PRKAR2A, ELAPOR1, IRAK1BP1, FAM161A, SANBR,
HERC2P8, GTF2IRD2, ZFP14, ZNF785, ZNF70, TFDP2, SLC4A8, ZNF154, IFT81, EFCAB12, DDX25, NCALD, CNTNAP3B, ZNF419, ZC3H6, HERC2P5, KIR3DX1, ANKRD30B, CDHR3, COL28A1, NRXN3, TYRO3, PRDM16, SLITRK5, EFCAB3,
SYTL2, CEP126, DNAH7, FLVCR1, BMPR1A, GRAMD4P3, CHRNA7, GADL1, ALG9, TCTN1, DGKB, CFAP221, PUS7L, RPAIN, NXNL2, MORN1, ADGRF1, LRRC49, SRGAP2B, HYKK, PKD1L2, TRPM3, KLHL7, NPHP1, SCN1A
